monoamine oxidase activity
Xenopus tropicalis, Gene Ontology annotations

Catalysis of the reaction: RCH2NHR' + H2O + O2 = RCHO + R'NH2 + H2O2.

Identifier: GO:0097621
Synonyms: amine:oxygen oxidoreductase (deaminating) activity
Parent terms: is a oxidoreductase activity, acting on the CH-NH2 group of donors, oxygen as acceptor
Child terms with annotated genes: primary methylamine oxidase activity (10)
Aspect: molecular function
Evidence codes: IBA biological aspect of ancestor; IEA electronic annotation

Genes annotated directly (3):
- LOC100495198 (amine oxidase [flavin-containing] A): enables, IEA; IBA
- maoa (monoamine oxidase A): enables, IEA; IBA
- maob (monoamine oxidase B): enables, IEA; IBA

Further genes annotated to more specific terms (7):
- il4i1 (interleukin 4 induced 1)
- dao (D-amino-acid oxidase)
- LOC100496394 (L-amino-acid oxidase)
- aoc3 (amine oxidase, copper containing 3)
- ddo (D-aspartate oxidase)
- aoc1 (amine oxidase, copper containing 1)
- aoc2 (amine oxidase, copper containing 2)
